chemical compound excretion: increased (acetate)
Saccharomyces cerevisiae S288C, Saccharomyces Genome Database phenotype annotations

Parent terms: is a chemical compound excretion: increased

Genes whose perturbation gives this phenotype (2):
- ICL1 (isocitrate lyase 1): null, classical genetics, amount of acetate secreted into the culture medium is increased relative to wildtype PMID:23159490
- PCK1 (phosphoenolpyruvate carboxykinase PCK1): null, classical genetics, amount of acetate secreted into the culture medium is increased relative to wildtype PMID:23159490
